Organism: Gallus gallus
Source: Gene Ontology annotations
Aspect: biological process
Evidence codes: IDA direct assay; TAS traceable author statement

Genes annotated directly (3):
- LEP (leptin): involved in, IDA (happens during response to starvation; occurs in ovary) PMID:14748693; IDA PMID:16303278
- BMP4 (bone morphogenetic protein 4): involved in, TAS PMID:21308853
- BMP7 (bone morphogenetic protein 7): involved in, TAS PMID:21308853

GO term: positive regulation of progesterone secretion
Any process that activates or increases the frequency, rate or extent of progesterone secretion.
Identifier: GO:2000872
Parent terms: is a positive regulation of female gonad development; is a positive regulation of steroid hormone secretion; is a regulation of progesterone secretion
Regulates: positively regulates progesterone secretion
